# Purkinje cell degeneration

Organism: Mus musculus
Source: Mouse Genome Informatics, Mammalian Phenotype annotations of single-gene genotypes

a retrogressive impairment of function or destruction of the large neurons located at the interface of the molecular and internal granule layers of the cerebellar cortex

Genes whose perturbation gives this phenotype (82):
- Reln (reelin): Reln<rl>/Reln<+> PMID:10876649
- Ank3 (ankyrin 3, epithelial): Ank3<tm1Bnt>/Ank3<tm1Bnt> PMID:9832557
- Zfp212 (Zinc finger protein 212): Zfp212<em1Jhsn>/Zfp212<em1Jhsn> PMID:34815492
- Acbd5 (acyl-Coenzyme A binding domain containing 5): Acbd5<tm1a(EUCOMM)Wtsi>/Acbd5<tm1a(EUCOMM)Wtsi> PMID:33244184
- Gmppa (GDP-mannose pyrophosphorylase A): Gmppa<tm1d(EUCOMM)Wtsi>/Gmppa<tm1d(EUCOMM)Wtsi> PMID:33755596
- Glb1 (galactosidase, beta 1): Glb1<tm1Jmat>/Glb1<tm1Jmat> PMID:11578847
- Aga (aspartylglucosaminidase): Aga<tm1Vk>/Aga<tm1Vk> PMID:9777961
- Arcn1 (archain 1): Arcn1<nur17>/Arcn1<nur17> PMID:20502676
- Gjc2 (gap junction protein, gamma 2): Gjc2<tm2.1Kwi>/Gjc2<tm2.1Kwi> PMID:21750683
- Atm (ataxia telangiectasia mutated): Atm<tm1Bal>/Atm<tm1Bal> PMID:9356511
- Scn8a (sodium channel, voltage-gated, type VIII, alpha): Scn8a<med-jo2J>/Scn8a<med-jo2J>; Scn8a<med-jo>/Scn8a<med-jo>
- Psap (prosaposin): Psap<tm1Juma>/Psap<tm1Juma> PMID:15345707; Psap<tm1Ggb>/Psap<tm1Ggb> PMID:17353235; Psap<tm2.1Juma>/Psap<tm2.1Juma> PMID:20175216; 1 more
- Stub1 (STIP1 homology and U-Box containing protein 1): Stub1<tm1Cpat>/Stub1<tm1Cpat> PMID:24113144
- Abcd2 (ATP-binding cassette, sub-family D member 2): Abcd2<tm1Apuj>/Abcd2<tm1Apuj> PMID:16223892
- Mtcl1 (microtubule crosslinking factor 1): Mtcl1<Gt(AT0556)Wtsi>/Mtcl1<Gt(AT0556)Wtsi> PMID:28283581
- Aars1 (alanyl-tRNA synthetase 1): Aars1<sti>/Aars1<sti> PMID:16906134; Aars1<tm1.1Slac>/Aars1<+> PMID:25422440; Aars1<sti>/Aars1<tm1Slac> PMID:25422440
- Fuca1 (fucosidase, alpha-L- 1, tissue): Fuca1<tm1Tlub>/Fuca1<tm1Tlub> PMID:27491075
- Taco1 (translational activator of mitochondrially encoded cytochrome c oxidase I): Taco1<m1Anu>/Taco1<m1Anu> PMID:27319982
- Atxn3 (ataxin 3): Atxn3<tm2.1(ATXN3*)Mfig>/Atxn3<+> PMID:25301414
- Spg11 (SPG11, spatacsin vesicle trafficking associated): Spg11<Gt(EUCE0085f05)Hmgu>/Spg11<Gt(EUCE0085f05)Hmgu> PMID:26284655
- Arsa (arylsulfatase A): Arsa<tm1Gie>/Arsa<tm1Gie> PMID:10505624
- Npc1 (NPC intracellular cholesterol transporter 1): Npc1<m1N>/Npc1<m1N> PMID:12528192; Npc1<nmf164>/Npc1<nmf164> PMID:22048958; Npc1<m1N>/Npc1<m1N> PMID:15071184; 6 more
- Cacna1g (calcium channel, voltage-dependent, T type, alpha 1G subunit): Cacna1g<em1Ftan>/Cacna1g<em1Ftan> PMID:31229688; Cacna1g<em1Ftan>/Cacna1g<+> PMID:31229688
- Marveld1 (MARVEL (membrane-associating) domain containing 1): Marveld1<tm1.2Liy>/Marveld1<tm1.2Liy> PMID:30250269
- Inpp4a (inositol polyphosphate-4-phosphatase, type I): Inpp4a<wbl>/Inpp4a<wbl> PMID:11683991
- Herc1 (HECT and RLD domain containing E3 ubiquitin protein ligase family member 1): Herc1<tbl>/Herc1<tbl> PMID:7891151
- Hexb (hexosaminidase B): Hexb<tm1Rlp>/Hexb<tm1Rlp> PMID:14722612
- Acer3 (alkaline ceramidase 3): Acer3<tm1Cmao>/Acer3<tm1Cmao> PMID:26474409
- Prnp (prion protein): Prnp<tm1Miy>/Prnp<tm1Miy> PMID:8606772
- Slc9a1 (solute carrier family 9 (sodium/hydrogen exchanger), member 1): Slc9a1<swe>/Slc9a1<swe> PMID:23904602
- Ndufa1 (NADH:ubiquinone oxidoreductase subunit A1): Ndufa1<tm1.1Nay>/Y PMID:28506826
- Ppt1 (palmitoyl-protein thioesterase 1): Ppt1<tm1Hof>/Ppt1<tm1Hof> PMID:11717424
- Stard9 (StAR related lipid transfer domain containing 9): Stard9<em#Kvau>/Stard9<em#Kvau> PMID:36861884
- Chp1 (calcineurin-like EF hand protein 1): Chp1<vac>/Chp1<vac> PMID:23904602
- Grid2 (glutamate receptor, ionotropic, delta 2): Grid2<Lc>/Grid2<ho-Nancy> PMID:12628171; Grid2<Lc>/Grid2<+> PMID:9065501; Grid2<Lc-J>/Grid2<+> PMID:9271665
- Rreb1 (ras responsive element binding protein 1): Rreb1<Sao>/Rreb1<Sao> PMID:38198538; Rreb1<Sao>/Rreb1<+> PMID:38198538
- Cers1 (ceramide synthase 1): Cers1<to>/Cers1<to> PMID:15248193; Cers1<fln>/Cers1<fln> PMID:21625621; Cers1<fln>/Cers1<to> PMID:21625621; 1 more
- Idua (iduronidase, alpha-L): Idua<tm1Clk>/Idua<tm1Clk> PMID:9660052
- Qki (quaking, KH domain containing RNA binding): Qki<e5>/Qki<e5> PMID:16245024; Qki<qk-v>/Qki<qk-v> PMID:16245024
- Agtpbp1 (ATP/GTP binding protein 1): Agtpbp1<pcd>/Agtpbp1<pcd> PMID:1061118; Agtpbp1<pcd-3J>/Agtpbp1<pcd-3J> PMID:11884758; Agtpbp1<pcd-Tg(Dhfr)1Jwg>/Agtpbp1<pcd-Tg(Dhfr)1Jwg> PMID:2726749; 5 more
- Afg3l2 (AFG3-like AAA ATPase 2): Afg3l2<Emv66>/Afg3l2<+> PMID:19625515
- Smpd1 (sphingomyelin phosphodiesterase 1, acid lysosomal): Smpd1<tm1Esc>/Smpd1<tm1Esc> PMID:7670466; Smpd1<tm1Wst>/Smpd1<tm1Wst> PMID:7600574
- Sacs (sacsin): Sacs<tm2Bebr>/Sacs<tm2Bebr> PMID:25260547; Sacs<tm1(NCOM)Mfgc>/Sacs<tm1(NCOM)Mfgc> PMID:22307627
- Epm2a (epilepsy, progressive myoclonic epilepsy, type 2 gene alpha): Epm2a<tm1Kzy>/Epm2a<tm1Kzy> PMID:12019206
- Slc9a6 (solute carrier family 9 (sodium/hydrogen exchanger), member 6): Slc9a6<tm1Dgen>/Y PMID:21964919; Slc9a6<tm1Dgen>/Slc9a6<tm1Dgen> PMID:21964919; Slc9a6<tm1Dgen>/Slc9a6<+> PMID:26515654
- Clcn7 (chloride channel, voltage-sensitive 7): Clcn7<tm1.1Teti>/Clcn7<tm1.1Teti> PMID:24185277
- Usp14 (ubiquitin specific peptidase 14): Usp14<ax-J>/Usp14<ax-J> PMID:5855800
- Ankfy1 (ankyrin repeat and FYVE domain containing 1): Ankfy1<Gt(RRE069)Byg>/Ankfy1<+> PMID:28588446
- Elp2 (elongator acetyltransferase complex subunit 2): Elp2<em2Bjw>/Elp2<em2Bjw> PMID:33976153; Elp2<em2Bjw>/Elp2<em3Bjw> PMID:33976153
- Herc2 (HECT and RLD domain containing E3 ubiquitin protein ligase 2): Herc2<Gt(AR0530)Wtsi>/Herc2<+> PMID:27528230
- Coq8a (coenzyme Q8A): Coq8a<tm1.1Ics>/Coq8a<tm1.1Ics> PMID:27499294
- Ube4b (ubiquitination factor E4B): Ube4b<tm1Kei>/Ube4b<+> PMID:16314518
- Inpp5a (inositol polyphosphate-5-phosphatase A): Inpp5a<Gt(OST50073)Lex>/Inpp5a<Gt(OST50073)Lex> PMID:26051944
- Map1a (microtubule-associated protein 1 A): Map1a<tm1.2(KOMP)Mbp>/Map1a<tm1.2(KOMP)Mbp> PMID:25788676; Map1a<m1J>/Map1a<tm1.2(KOMP)Mbp> PMID:25788676; Map1a<m1J>/Map1a<m1J> PMID:25788676
- stu (stumbler): stu/stu PMID:7225892
- Kl (klotho): Kl<kl>/Kl<kl> PMID:9363890
- Cacna2d2 (calcium channel, voltage-dependent, alpha 2/delta subunit 2): Cacna2d2<tm1Svi>/Cacna2d2<tm1Svi> PMID:15331424; Cacna2d2<du>/Cacna2d2<du> PMID:4177347
- Rora (RAR-related orphan receptor alpha): Rora<tm1Mba>/Rora<tm1Mba> PMID:9520475
- Hsd17b4 (hydroxysteroid (17-beta) dehydrogenase 4): Hsd17b4<tm1Baes>/Hsd17b4<tm1Baes> PMID:23777740
- Eef1a2 (eukaryotic translation elongation factor 1 alpha 2): Eef1a2<wst>/Eef1a2<wst> PMID:7078649
- Matr3 (matrin 3): Matr3<em1Tcp>/Matr3<em1Tcp> PMID:33082323
- Gnptab (N-acetylglucosamine-1-phosphate transferase, alpha and beta subunits): Gnptab<nym>/Gnptab<nym> PMID:25107912
- Naglu (alpha-N-acetylglucosaminidase (Sanfilippo disease IIIB)): Naglu<tm1Efn>/Naglu<tm1Efn> PMID:17712420
- Aifm1 (apoptosis-inducing factor, mitochondrion-associated 1): Aifm1<Hq>/Aifm1<Hq> PMID:12353028; Aifm1<Hq>/Y PMID:12353028
- Cacna1a (calcium channel, voltage-dependent, P/Q type, alpha 1A subunit): Cacna1a<tm2.1Kewa>/Cacna1a<tm2.1Kewa> PMID:23054835; Cacna1a<tm2.1Kewa>/Cacna1a<+> PMID:23054835; Cacna1a<tm3Hzo>/Cacna1a<tm3Hzo> PMID:26730403
- Aff1 (AF4/FMR2 family, member 1): Aff1<Rob>/Aff1<+> PMID:12629167
- Hgs (HGF-regulated tyrosine kinase substrate): Hgs<tn>/Hgs<tn> PMID:6024256
- Edaradd (EDAR associated via death domain): Edaradd<cr>/Edaradd<cr> PMID:896803
- Ndufs4 (NADH:ubiquinone oxidoreductase core subunit S4): Ndufs4<tm1.1Rpa>/Ndufs4<tm1.1Rpa> PMID:20534480
- Vim (vimentin): Vim<tm1Cba>/Vim<tm1Cba> PMID:9888296
- ag (agitans): ag/ag PMID:13263446
- Zfyve26 (zinc finger, FYVE domain containing 26): Zfyve26<tm1.1Cahb>/Zfyve26<tm1.1Cahb> PMID:24367272
- Srrm3 (serine/arginine repetitive matrix 3): Srrm3<Gt(IST12726F8)Tigm>/Srrm3<Gt(IST12726F8)Tigm> PMID:30995482
- Tpp1 (tripeptidyl peptidase I): Tpp1<tm1Plob>/Tpp1<tm1Plob> PMID:15483130
- Npc2 (NPC intracellular cholesterol transporter 2): Npc2<tm1Plob>/Npc2<tm1Plob> PMID:15071184
- Ank1 (ankyrin 1, erythroid): Ank1<nb>/Ank1<nb> PMID:1716634
- Sptbn2 (spectrin beta, non-erythrocytic 2): Sptbn2<tm1Mjac>/Sptbn2<tm1Mjac> PMID:20371805
- Ireb2 (iron responsive element binding protein 2): Ireb2<tm1Roua>/Ireb2<tm1Roua> PMID:11175792
- Sil1 (SIL1 nucleotide exchange factor): Sil1<Gt(RST462)Byg>/Sil1<Gt(RST462)Byg> PMID:16116427; Sil1<wz>/Sil1<wz> PMID:16116427; Sil1<Gt(RST462)Byg>/Sil1<wz> PMID:16116427; 1 more
- tip (tippy): tip/tip PMID:25626522
- Clec16a (C-type lectin domain family 16, member A): Clec16a<curt>/Clec16a<curt> PMID:26987296
- Wwox (WW domain-containing oxidoreductase): Wwox<em1Mald>/Wwox<em1Mald> PMID:36828035

Identifier: MP:0000876
Parent terms: is a abnormal Purkinje cell morphology; is a neuron degeneration
Child terms with annotated genes: Purkinje cell axonal dystrophy (3)
